Organism: Homo sapiens
Source: KEA3, PhosphoNetworks.rawKSI library
Content: substrates found on protein microarrays (PhosphoNetworks)

Substrates (83):
ETV4, SNUPN, EIF4B, MAFG, NFATC4, PIM2, NOL3, TRIP13, CSRP3, MATR3, ZYX, MDFI, AGER, STK16, CSTF2T, GNA12, CSDC2, LINC00471, LAS1L, MAGEA9, TAF13, CHGB, MAGEB6, ZNF25, LIG1,
HIRIP3, TRIP10, MAGEA6, ZDHHC11, FAM193B, MAPK12, CDK9, SFMBT1, TAF6, ACTL6B, POLE3, VAMP4, SMAD4, ERCC6L, MBNL3, GPBP1L1, DGCR8, RELL2, MLX, BMX, HPCA, FOXN3, OPTN, CSNK1G2, TERF1,
MITF, TXN, SHC3, BCL3, GTF2B, TERF2IP, CSAG2, PPP2R1B, PRNP, MYRF, RPA2, BFAR, ZCCHC8, SNAPC5, RPS6KA2, XRCC4, RBM17, PCBP3, DDX19B, FAM110D, PAGE4, PLCD4, WDR45B, DSE, MDM4,
SMYD2, ARID3B, ATF6, COPS6, DHX29, SMARCC2, PPP1R13L, FGR

Kinase: PTK2 (protein tyrosine kinase 2)
